Organism: Canis lupus familiaris
Source: Gene Ontology annotations
Aspect: biological process
Evidence codes: IBA biological aspect of ancestor; IEA electronic annotation

Genes annotated directly (2):
- MTHFD1 (methylenetetrahydrofolate dehydrogenase, cyclohydrolase and formyltetrahydrofolate synthetase 1): involved in, IEA
- MTHFD1L (methylenetetrahydrofolate dehydrogenase (NADP+ dependent) 1 like): involved in, IBA; IEA

GO term: 10-formyltetrahydrofolate biosynthetic process
The chemical reactions and pathways resulting in the formation of 10-formyltetrahydrofolate, the formylated derivative of tetrahydrofolate.
Identifier: GO:0009257
Synonyms: 10-formyl-THF biosynthesis; 10-formyl-THF biosynthetic process; 10-formyltetrahydrofolate anabolism; 10-formyltetrahydrofolate biosynthesis; 10-formyltetrahydrofolate formation; 10-formyltetrahydrofolate synthesis
Parent terms: is a 10-formyltetrahydrofolate metabolic process; is a dicarboxylic acid biosynthetic process; is a tetrahydrofolate biosynthetic process
